SMG6 (Homo sapiens): relations recorded in MSigDB transcription factor motif sets

SMG6 has its expression controlled by AHR; ETS2; HMGA1; NRF1; PITX2; RFX1; SP1.